# NCIH524

Organism: Homo sapiens
Source: Harmonizome dataset CCLE Cell Line Gene Mutation Profiles
Set type: cell line
Association: gene-cell line associations by mutation of gene in cell line
Measurement: gene mutation by hybrid capture sequencing

Genes (109):
MCM3AP-AS1, FN1, TEC, GUCY2C, ABCC3, MAML3, DAPK1, CLTCL1, NAV3, LYN, PRKCB, LIMK2, PDE4DIP, ITPR2, TPM3, MYO18B, ALPK2, CDK15, NEK3, TRPS1, CASP4, PKHD1, PLK2, CBFB, NR1H2,
MLLT3, CACNB2, ADAM17, PGGT1B, TLK1, PRKCA, ROR1, CCNE1, SEMA5B, CDK4, KMT2A, CHL1, RABEP1, TP53, CUBN, DST, CYFIP1, DRD2, FLI1, MAP3K1, NLRP10, TNIK, TTN, CDK11B, ATM,
ATR, HIF1A, HOXA9, CAMK2G, RAPGEF2, MOK, MSN, EXT1, CDKN2A, MAP3K14, MECOM, CSMD3, NCAM1, PGR, PHIP, TMEM123, CTBP2, MAP3K4, EP300, CNTRL, CDH2, GRIA3, AAK1, AKAP12, MAML2,
NOTCH1, PRKCI, BMP4, MTMR11, HSP90AA1, RGS22, TPO, KLK7, PIK3C2G, AKAP9, ILK, NFIA, CYP2B6, PRKDC, TRAF2, CEP43, ITGAV, PAX3, STAT5A, LRRK2, FBN2, PI4KA, TP63, ALPK3, EPHA6,
ETV1, RB1, STK31, FASN, ADAM28, MAF, TAOK1, MAST1, PRRX1
